dilated endoplasmic reticulum lumen
Schizosaccharomyces pombe, PomBase single-locus phenotype annotations

A physical cellular phenotype observed in the vegetative growth phase of the life cycle in which the endoplasmic reticulum lumen is larger than normal.

Identifier: FYPO:0008139
Synonyms: dialted ER lumen
Parent terms: is a abnormal endoplasmic reticulum morphology

Genes whose perturbation gives this phenotype (4):
- sar1 (Arf family GTPase SAR1): sar1-1 (amino_acid_mutation, Not assayed or wild type, microscopy) PMID:11839792
- cdc25 (protein tyrosine phosphatase Cdc25): cdc25-22 (amino_acid_mutation, Not assayed or wild type, microscopy) PMID:41259369
- sec31 (COPII-coated vesicle-associated protein Sec31): sec31-1 (amino_acid_mutation, Not assayed or wild type, microscopy) PMID:11839792
- pmm1 (phosphomannomutase Pmm1): pmm1-1 (unknown, Not assayed or wild type, microscopy) PMID:11839792
